Organism: Danio rerio
Source: Alliance of Genome Resources curated wild-type expression (part 3 of 3)
Aspect: zebrafish anatomy

Genes expressed here, continued:
- ccdc136a: (Pharyngula:Prim-25, RNA in situ) PMID:27477027
- uchl3: (Segmentation:14-19 somites, RNA in situ); (Segmentation:1-4 somites, RNA in situ); 2 more
- lrrc8da: (Segmentation:10-13 somites, RNA in situ); (Pharyngula:Prim-5, RNA in situ); 5 more
- tm4sf5: (Hatching:Long-pec, RNA in situ) PMID:24897542; (Larval:Day 4, RNA in situ) PMID:24897542; 2 more
- myo3a: (Segmentation:10-13 somites, RNA in situ); (Segmentation:5-9 somites, RNA in situ); 1 more
- coro7: (Pharyngula:Prim-5, RNA in situ) PMID:37891482; (Pharyngula:Prim-15, RNA in situ) PMID:37891482
- pald1a: (Segmentation:10-13 somites, RNA in situ); (Segmentation:1-4 somites, RNA in situ); 1 more
- gpt2 (glutamic--pyruvic transaminase 2): (Segmentation:5-9 somites, RNA in situ); (Segmentation:10-13 somites, RNA in situ); 1 more
- sulf2a: (Segmentation:20-25 somites, RNA in situ) PMID:20981828
- selenon: (Segmentation:10-13 somites, RNA in situ); (Segmentation:5-9 somites, RNA in situ); 9 more
- ccn1: (Pharyngula:Prim-5, RNA in situ) PMID:20503371; (Segmentation:5-9 somites, RNA in situ); 3 more
- foxe1: (Pharyngula:Prim-5, RNA in situ) PMID:36994096; (Segmentation:5-9 somites, RNA in situ) PMID:19488987
- loxl5b: (Segmentation:20-25 somites, RNA in situ) PMID:17543297; (Segmentation:14-19 somites, RNA in situ) PMID:17543297; 3 more
- actn4: (Pharyngula:Prim-25, RNA in situ) PMID:19842183
- csgalnact2: (Pharyngula:Prim-5, RNA in situ) PMID:23703795; (Hatching:Long-pec, RNA in situ) PMID:23703795; 3 more
- rock2b (rho-associated, coiled-coil containing protein kinase 2b): (Segmentation:26+ somites, RNA in situ); (Pharyngula:Prim-5, RNA in situ) PMID:21098560; 4 more
- gjc4b: (Segmentation:10-13 somites, RNA in situ); (Segmentation:1-4 somites, RNA in situ); 2 more
- rasl11b: (Segmentation:1-4 somites, RNA in situ); (Segmentation:5-9 somites, RNA in situ); 1 more
- sema3fb: (Segmentation:1-4 somites, RNA in situ); (Segmentation:10-13 somites, RNA in situ); 2 more
- ssr3: (Segmentation:5-9 somites, RNA in situ); (Segmentation:1-4 somites, RNA in situ); 2 more
- adpgk: (Segmentation:10-13 somites, RNA in situ) PMID:31582762; (Segmentation:5-9 somites, RNA in situ) PMID:31582762; 2 more
- notch3: (Segmentation:5-9 somites, RNA in situ) PMID:15921674
- kcnj6: (Pharyngula:Prim-5, RNA in situ) PMID:34558132; (Segmentation:5-9 somites, RNA in situ) PMID:34558132
- hspb9: (Hatching:Long-pec, RNA in situ) PMID:18161059
- rcn3: (Segmentation:14-19 somites, RNA in situ); (Segmentation:26+ somites, RNA in situ); 7 more
- im:7156792: (Segmentation:1-4 somites, RNA in situ); (Segmentation:10-13 somites, RNA in situ); 1 more
- atp6v1b2a: (Segmentation:14-19 somites, RNA in situ); (Pharyngula:Prim-5, RNA in situ); 5 more
- esrp2 (epithelial splicing regulatory protein 2): (Pharyngula:Prim-25, RNA in situ) PMID:29180615
- mapk7: (Hatching:Long-pec, RNA in situ) PMID:37256363; (Pharyngula:Prim-15, RNA in situ) PMID:37256363; 2 more
- plod2: (Pharyngula:Prim-5, RNA in situ) PMID:17056240; (Segmentation:14-19 somites, RNA in situ) PMID:17056240; 2 more
- erlec1: (Segmentation:5-9 somites, RNA in situ); (Pharyngula:Prim-5, RNA in situ); 5 more
- hm13: (Segmentation:1-4 somites, RNA in situ); (Segmentation:5-9 somites, RNA in situ); 2 more
- pik3c2b (phosphatidylinositol-4-phosphate 3-kinase, catalytic subunit type 2 beta): (Segmentation:1-4 somites, RNA in situ); (Segmentation:5-9 somites, RNA in situ); 1 more
- fndc3a: (Pharyngula:Prim-5, RNA in situ) PMID:31527654; (Segmentation:14-19 somites, RNA in situ) PMID:31527654; 3 more
- rrbp1b: (Segmentation:10-13 somites, RNA in situ); (Segmentation:26+ somites, RNA in situ); 5 more
- nfr: (Hatching:Long-pec, RNA in situ) PMID:19688271; (Segmentation:26+ somites, RNA in situ) PMID:19688271; 1 more
- tfe3a: (Segmentation:1-4 somites, RNA in situ); (Segmentation:5-9 somites, RNA in situ); 4 more
- csgalnact1a: (Pharyngula:Prim-5, RNA in situ) PMID:23703795; (Pharyngula:Prim-25, RNA in situ) PMID:23703795; 1 more
- anxa2a: (Segmentation:14-19 somites, RNA in situ); (Segmentation:1-4 somites, RNA in situ); 2 more
- adgrd1: (Segmentation:26+ somites, RNA in situ); (Pharyngula:Prim-5, RNA in situ); 4 more
- syvn1: (Segmentation:5-9 somites, RNA in situ); (Segmentation:14-19 somites, RNA in situ); 2 more
- tsku: (Segmentation:14-19 somites, RNA in situ)
- col4a5: (Segmentation:10-13 somites, RNA in situ); (Segmentation:14-19 somites, RNA in situ); 2 more
- akap12b (A-kinase anchoring protein 12b): (Pharyngula:Prim-5, RNA in situ); (Segmentation:20-25 somites, RNA in situ) PMID:17575056; 10 more
- cdh7a: (Segmentation:14-19 somites, RNA in situ) PMID:16774849; (Segmentation:14-19 somites, RNA in situ) PMID:18665394; 1 more
- mmp14a: (Segmentation:14-19 somites, RNA in situ); (Segmentation:1-4 somites, RNA in situ); 2 more
- tcf7: (Gastrula:Bud, RNA in situ) PMID:15765502
- chid1: (Segmentation:1-4 somites, RNA in situ); (Segmentation:5-9 somites, RNA in situ); 2 more
- cd151l: (Segmentation:5-9 somites, RNA in situ); (Segmentation:26+ somites, RNA in situ); 5 more
- cdkl5: (Larval:Protruding-mouth, RNA in situ) PMID:34913468
- ptch2 (patched 2): (Pharyngula:Prim-5, RNA in situ); (Pharyngula:Prim-5, RNA in situ) PMID:20815916; 11 more
- linc-trpc7b: (Pharyngula:Prim-5, RNA in situ) PMID:22196729; (Larval:Protruding-mouth, RNA in situ) PMID:22196729
- copa: (Segmentation:14-19 somites, RNA in situ); (Pharyngula:Prim-5, RNA in situ); 8 more
- foxh1 (forkhead box H1): (Segmentation:14-19 somites, RNA in situ); (Segmentation:10-13 somites, RNA in situ); 2 more
- cdh10a: (Segmentation:14-19 somites, RNA in situ) PMID:16488669
- fkbp10b: (Segmentation:20-25 somites, RNA in situ); (Segmentation:14-19 somites, RNA in situ); 8 more
- hoxc8a: (Segmentation:10-13 somites, RNA in situ) PMID:9799433; (Segmentation:14-19 somites, RNA in situ) PMID:9799433; 2 more
- shox: (Hatching:Long-pec, RNA in situ) PMID:25483930; (Larval:Protruding-mouth, RNA in situ) PMID:25483930
- mbtps1: (Segmentation:10-13 somites, RNA in situ); (Segmentation:20-25 somites, RNA in situ) PMID:14612568; 2 more
- loxl1: (Segmentation:14-19 somites, RNA in situ) PMID:17543297; (Pharyngula:Prim-5, RNA in situ) PMID:18419805; 3 more
- calm2a: (Segmentation:5-9 somites, RNA in situ); (Segmentation:10-13 somites, RNA in situ); 1 more
- ptprma: (Segmentation:10-13 somites, RNA in situ); (Segmentation:5-9 somites, RNA in situ); 2 more
- si:dkey-56m19.5: (Segmentation:20-25 somites, RNA in situ); (Segmentation:5-9 somites, RNA in situ); 5 more
- hes4: (Segmentation:1-4 somites, RNA in situ) PMID:15739223
- chad: (Segmentation:26+ somites, RNA in situ); (Pharyngula:Prim-25, RNA in situ); 3 more
- lmf2b: (Segmentation:1-4 somites, RNA in situ); (Segmentation:10-13 somites, RNA in situ); 2 more
- plce1: (Pharyngula:Prim-5, RNA in situ) PMID:19332147; (Segmentation:14-19 somites, RNA in situ) PMID:19332147
- socs1a: (Hatching:Long-pec, RNA in situ) PMID:21421851
- slc38a10: (Segmentation:5-9 somites, RNA in situ); (Segmentation:14-19 somites, RNA in situ); 2 more
- im:5911856: (Pharyngula:Prim-15, RNA in situ); (Pharyngula:Prim-5, RNA in situ); 7 more
- loxa (lysyl oxidase a): (Larval:Day 5, RNA in situ) PMID:17543297
- ephb4b: (Segmentation:10-13 somites, RNA in situ); (Segmentation:14-19 somites, RNA in situ); 2 more
- calr3a: (Segmentation:10-13 somites, RNA in situ); (Segmentation:1-4 somites, RNA in situ); 2 more
- lgals1l1: (Segmentation:20-25 somites, RNA in situ); (Segmentation:14-19 somites, RNA in situ); 2 more
- irx5a (iroquois homeobox 5a): (Segmentation:26+ somites, RNA in situ); (Segmentation:1-4 somites, RNA in situ) PMID:16217788; 4 more
- cercam: (Pharyngula:Prim-5, RNA in situ); (Segmentation:5-9 somites, RNA in situ); 5 more
- atf7a: (Gastrula:Bud, RNA in situ) PMID:15906372; (Pharyngula:Prim-5, RNA in situ) PMID:15906372; 1 more
- slit3: (Segmentation:5-9 somites, RNA in situ); (Segmentation:26+ somites, RNA in situ); 9 more
- megf6b: (Hatching:Long-pec, RNA in situ) PMID:33026655; (Pharyngula:Prim-25, RNA in situ) PMID:33026655
- ap3b1a (adaptor related protein complex 3 subunit beta 1a): (Segmentation:5-9 somites, RNA in situ); (Segmentation:1-4 somites, RNA in situ); 1 more
- cpne1: (Segmentation:10-13 somites, RNA in situ); (Segmentation:5-9 somites, RNA in situ); 1 more
- ip6k2b: (Segmentation:1-4 somites, RNA in situ); (Segmentation:5-9 somites, RNA in situ); 1 more
- slc17a9b: (Segmentation:20-25 somites, RNA in situ); (Segmentation:1-4 somites, RNA in situ); 5 more
- lama5: (Segmentation:26+ somites, RNA in situ); (Segmentation:10-13 somites, RNA in situ); 6 more
- col11a2: (Pharyngula:Prim-5, RNA in situ) PMID:20647059; (Segmentation:14-19 somites, RNA in situ) PMID:20647059; 9 more
- slc2a10: (Segmentation:14-19 somites, RNA in situ) PMID:21553381; (Segmentation:20-25 somites, RNA in situ) PMID:21553381
- nog2: (Segmentation:1-4 somites, RNA in situ) PMID:19236859; (Segmentation:10-13 somites, RNA in situ) PMID:19236859; 1 more
- hoxb5a: (Segmentation:14-19 somites, RNA in situ) PMID:9799433; (Segmentation:1-4 somites, RNA in situ) PMID:9799433; 3 more
- chpf2: (Pharyngula:Prim-25, RNA in situ) PMID:23703795; (Hatching:Long-pec, RNA in situ) PMID:23703795; 2 more
- cbsb: (Segmentation:10-13 somites, RNA in situ); (Segmentation:5-9 somites, RNA in situ); 1 more
- hoxb6b: (Segmentation:10-13 somites, RNA in situ) PMID:13679919
- rdh10b: (Segmentation:10-13 somites, RNA in situ); (Segmentation:14-19 somites, RNA in situ); 2 more
- nudt4a: (Segmentation:14-19 somites, RNA in situ); (Segmentation:1-4 somites, RNA in situ); 2 more
- rab32a: (Segmentation:5-9 somites, RNA in situ); (Pharyngula:Prim-5, RNA in situ) PMID:26818140; 4 more
- col1a1a: (Segmentation:14-19 somites, RNA in situ); (Hatching:Long-pec, RNA in situ) PMID:20102740; 2 more
- id:ibd2051 (id:ibd2051): (Segmentation:14-19 somites, RNA in situ); (Pharyngula:Prim-5, RNA in situ); 1 more
- sb:cb963: (Segmentation:20-25 somites, RNA in situ); (Segmentation:26+ somites, RNA in situ); 2 more
- rrbp1a: (Segmentation:10-13 somites, RNA in situ); (Segmentation:26+ somites, RNA in situ); 5 more
- chuk: (Segmentation:1-4 somites, RNA in situ) PMID:16051172
- lzic (leucine zipper and CTNNBIP1 domain containing): (Pharyngula:Prim-5, RNA in situ) PMID:15932753
- ccdc191: (Segmentation:10-13 somites, RNA in situ); (Segmentation:1-4 somites, RNA in situ); 1 more
- blzf1: (Pharyngula:Prim-5, RNA in situ) PMID:27824130
- foxa1: (Segmentation:10-13 somites, RNA in situ) PMID:9683740; (Segmentation:5-9 somites, RNA in situ); 2 more
- tgfbr3: (Pharyngula:Prim-15, immunohistochemistry) PMID:26174808; (Pharyngula:High-pec, immunohistochemistry) PMID:26174808; 1 more
- rasgef1bb: (Segmentation:10-13 somites, RNA in situ); (Segmentation:5-9 somites, RNA in situ); 2 more
- sb:cb449: (Segmentation:10-13 somites, RNA in situ); (Segmentation:5-9 somites, RNA in situ); 1 more
- slc17a5: (Segmentation:5-9 somites, RNA in situ); (Segmentation:10-13 somites, RNA in situ); 1 more
- fstl1a: (Hatching:Long-pec, RNA in situ)
- irx3b: (Segmentation:1-4 somites, RNA in situ) PMID:16217788; (Pharyngula:Prim-5, RNA in situ) PMID:16217788
- otos2: (Hatching:Long-pec, RNA in situ) PMID:31838648; (Segmentation:14-19 somites, RNA in situ) PMID:31838648; 1 more
- arpc5la: (Segmentation:14-19 somites, RNA in situ); (Segmentation:1-4 somites, RNA in situ); 2 more
- bcl2l1: (Pharyngula:Prim-5, RNA in situ) PMID:22537491
- pid1: (Segmentation:10-13 somites, RNA in situ); (Segmentation:5-9 somites, RNA in situ); 1 more
- arhgap17a: (Pharyngula:Prim-5, RNA in situ); (Segmentation:26+ somites, RNA in situ); 4 more
- ehd2b: (Pharyngula:Prim-5, RNA in situ); (Segmentation:26+ somites, RNA in situ); 2 more
- slc30a7: (Segmentation:1-4 somites, RNA in situ); (Segmentation:14-19 somites, RNA in situ)
- myo18ab: (Pharyngula:Prim-5, RNA in situ) PMID:27824130
- prkg1a: (Segmentation:5-9 somites, RNA in situ); (Segmentation:10-13 somites, RNA in situ); 1 more
- trappc13: (Segmentation:14-19 somites, RNA in situ)
- calr: (Segmentation:5-9 somites, RNA in situ); (Segmentation:14-19 somites, RNA in situ); 2 more
- rassf7b: (Segmentation:26+ somites, RNA in situ); (Pharyngula:Prim-5, RNA in situ); 5 more
- epyc: (Segmentation:20-25 somites, RNA in situ); (Segmentation:26+ somites, RNA in situ); 4 more
- ptp4a3a (protein tyrosine phosphatase 4A3a): (Larval:Day 4, RNA in situ) PMID:26846972; (Larval:Protruding-mouth, RNA in situ) PMID:26846972
- im:7140566: (Segmentation:1-4 somites, RNA in situ); (Segmentation:10-13 somites, RNA in situ); 2 more
- foxa2: (Segmentation:5-9 somites, RNA in situ) PMID:7687227; (Pharyngula:Prim-5, RNA in situ) PMID:25313964; 6 more
- ccn2b: (Larval:Protruding-mouth, RNA in situ) PMID:36458546
- grk5l: (Hatching:Long-pec, RNA in situ) PMID:23972986
- cdh2: (Gastrula:Bud, RNA in situ) PMID:17826762; (Pharyngula:Prim-15, immunohistochemistry) PMID:18045497
- tnfrsfa: (Segmentation:14-19 somites, RNA in situ) PMID:16888647; (Pharyngula:Prim-15, RNA in situ) PMID:16888647
- krt8: (Pharyngula:Prim-5, RNA in situ); (Segmentation:26+ somites, RNA in situ); 3 more
- pappa2: (Pharyngula:Prim-5, RNA in situ) PMID:25236600; (Segmentation:14-19 somites, RNA in situ) PMID:25236600
- sh3bgrl3: (Hatching:Long-pec, RNA in situ) PMID:27233781
- irx1b: (Segmentation:1-4 somites, RNA in situ) PMID:16217788; (Pharyngula:Prim-5, RNA in situ) PMID:18055165; 2 more
- fam49al: (Segmentation:5-9 somites, RNA in situ); (Segmentation:1-4 somites, RNA in situ); 2 more
- ccm2l: (Pharyngula:Prim-15, RNA in situ) PMID:23328253
- scamp1: (Segmentation:14-19 somites, RNA in situ)
- pmela: (Segmentation:14-19 somites, RNA in situ)
- sec61a1a: (Segmentation:14-19 somites, RNA in situ); (Segmentation:5-9 somites, RNA in situ)
- rprml: (Pharyngula:Prim-15, RNA in situ) PMID:28562620
- epas1b: (Larval:Protruding-mouth, RNA in situ) PMID:16997637; (Larval:Protruding-mouth, RNA in situ) PMID:25000307; 4 more
- sec23a: (Segmentation:20-25 somites, RNA in situ) PMID:16980979; (Segmentation:5-9 somites, RNA in situ); 4 more
- sema3d: (Segmentation:20-25 somites, RNA in situ); (Pharyngula:Prim-5, RNA in situ); 3 more
- dnajb11: (Segmentation:5-9 somites, RNA in situ); (Segmentation:1-4 somites, RNA in situ); 1 more
- copb1: (Segmentation:10-13 somites, RNA in situ); (Segmentation:5-9 somites, RNA in situ); 1 more
- igf2a: (Segmentation:14-19 somites, RNA in situ) PMID:24929032; (Segmentation:14-19 somites, RNA in situ) PMID:19443571; 3 more
- large1: (Segmentation:1-4 somites, RNA in situ) PMID:18632251
- itga3b: (Segmentation:5-9 somites, RNA in situ); (Segmentation:10-13 somites, RNA in situ); 2 more
- hhex: (Pharyngula:Prim-5, RNA in situ) PMID:18367159
- ucmab: (Larval:Day 5, RNA in situ) PMID:21839171; (Larval:Protruding-mouth, RNA in situ) PMID:21839171; 4 more
- lgals2a: (Segmentation:14-19 somites, RNA in situ) PMID:14693912; (Pharyngula:Prim-5, RNA in situ) PMID:14693912; 3 more
- ism1 (isthmin 1): (Pharyngula:Prim-15, RNA in situ) PMID:19874420; (Hatching:Long-pec, RNA in situ) PMID:19874420; 5 more
- nrip1a: (Segmentation:10-13 somites, RNA in situ); (Segmentation:1-4 somites, RNA in situ); 1 more
- flrt2: (Pharyngula:Prim-5, RNA in situ) PMID:37259881
- prps1a: (Larval:Day 5, RNA in situ) PMID:27425195
- im:7148223: (Segmentation:5-9 somites, RNA in situ); (Segmentation:14-19 somites, RNA in situ); 2 more
- tgfb3: (Pharyngula:Prim-5, RNA in situ) PMID:27499523; (Pharyngula:Prim-5, RNA in situ) PMID:15739231; 14 more
- sec22ba: (Segmentation:5-9 somites, RNA in situ); (Segmentation:14-19 somites, RNA in situ); 2 more
- fbln7: (Larval:Protruding-mouth, RNA in situ) PMID:24694933
- efemp1: (Hatching:Long-pec, RNA in situ) PMID:38200805
- aktip (akt interacting protein): (Segmentation:14-19 somites, RNA in situ)
- cavin1b: (Pharyngula:Prim-5, RNA in situ) PMID:18191225; (Segmentation:14-19 somites, RNA in situ) PMID:18191225; 1 more
- celsr3: (Pharyngula:Prim-15, RNA in situ) PMID:35213071; (Hatching:Long-pec, RNA in situ) PMID:35213071; 1 more
- abcc4: (Segmentation:14-19 somites, RNA in situ); (Segmentation:10-13 somites, RNA in situ); 3 more
- scarb2a: (Segmentation:14-19 somites, RNA in situ) PMID:26743566; (Segmentation:14-19 somites, RNA in situ); 7 more
- spon1b: (Segmentation:14-19 somites, RNA in situ) PMID:9441663; (Segmentation:20-25 somites, RNA in situ) PMID:9441663; 1 more
- lmo3: (Segmentation:14-19 somites, RNA in situ)
- zgc:66433: (Segmentation:20-25 somites, RNA in situ); (Segmentation:5-9 somites, RNA in situ); 5 more
- iqgap1: (Hatching:Long-pec, RNA in situ) PMID:26286209; (Pharyngula:Prim-25, RNA in situ) PMID:26286209; 2 more
- adprh: (Segmentation:1-4 somites, RNA in situ); (Segmentation:5-9 somites, RNA in situ); 1 more
- tram1: (Segmentation:1-4 somites, RNA in situ); (Segmentation:26+ somites, RNA in situ); 5 more
- smox: (Segmentation:10-13 somites, RNA in situ); (Segmentation:1-4 somites, RNA in situ); 1 more
- irf2bp2b: (Segmentation:5-9 somites, RNA in situ); (Segmentation:1-4 somites, RNA in situ); 2 more
- shha: (Segmentation:5-9 somites, RNA in situ) PMID:15459392; (Segmentation:5-9 somites, RNA in situ) PMID:15833916; 112 more
- sh3gl3b: (Pharyngula:Prim-25, RNA in situ) PMID:23539215
- ap1s1: (Segmentation:10-13 somites, RNA in situ); (Segmentation:14-19 somites, RNA in situ); 2 more
- bckdk: (Segmentation:14-19 somites, RNA in situ)
- slc12a2: (Segmentation:1-4 somites, RNA in situ) PMID:19633174; (Segmentation:1-4 somites, RNA in situ); 9 more
- rap1b: (Segmentation:10-13 somites, RNA in situ); (Segmentation:5-9 somites, RNA in situ); 3 more
- stxbp6: (Segmentation:14-19 somites, RNA in situ); (Segmentation:1-4 somites, RNA in situ); 2 more
- kcnk10a: (Larval:Protruding-mouth, RNA in situ) PMID:21963410
- mctp1a: (Pharyngula:Prim-5, RNA in situ) PMID:32001375
- dmd: (Segmentation:14-19 somites, RNA in situ); (Segmentation:10-13 somites, RNA in situ); 2 more
- sdf4: (Segmentation:10-13 somites, RNA in situ); (Segmentation:1-4 somites, RNA in situ); 5 more
- pabpc1b: (Segmentation:10-13 somites, RNA in situ); (Segmentation:14-19 somites, RNA in situ); 2 more
- pcna: (Larval:Days 14-20, immunohistochemistry) PMID:23043290
- ugdh: (Segmentation:14-19 somites, RNA in situ)
- trib3: (Segmentation:14-19 somites, RNA in situ) PMID:24292884
- cobll1a: (Pharyngula:Prim-5, RNA in situ) PMID:38699158; (Pharyngula:Prim-25, RNA in situ) PMID:38699158
- fam222aa: (Segmentation:14-19 somites, RNA in situ); (Segmentation:1-4 somites, RNA in situ); 2 more
- ncor2 (nuclear receptor corepressor 2): (Segmentation:5-9 somites, RNA in situ); (Segmentation:1-4 somites, RNA in situ); 1 more
- rgs7a: (Segmentation:14-19 somites, RNA in situ); (Pharyngula:Prim-15, RNA in situ) PMID:37891482; 1 more
- ngs: (Pharyngula:Prim-25, RNA in situ) PMID:23132861; (Larval:Protruding-mouth, RNA in situ) PMID:23132861; 2 more
- e4f1: (Segmentation:5-9 somites, RNA in situ) PMID:21666599
- foxa (forkhead box A sequence): (Segmentation:10-13 somites, RNA in situ) PMID:9683740
- zgc:162964: (Segmentation:10-13 somites, RNA in situ); (Segmentation:14-19 somites, RNA in situ); 2 more
- p3h1 (prolyl 3-hydroxylase 1): (Segmentation:5-9 somites, RNA in situ); (Segmentation:14-19 somites, RNA in situ); 5 more
- fbn3: (Pharyngula:Prim-5, RNA in situ) PMID:20419147; (Segmentation:20-25 somites, RNA in situ) PMID:18816837; 2 more
- dnah9 (dynein, axonemal, heavy chain 9): (Segmentation:10-13 somites, RNA in situ) PMID:15716348
- col9a2: (Pharyngula:Prim-25, RNA in situ); (Segmentation:26+ somites, RNA in situ); 13 more
- csrnp1b: (Segmentation:14-19 somites, RNA in situ); (Segmentation:5-9 somites, RNA in situ) PMID:19544579; 4 more
- hoxa9a: (Hatching:Long-pec, RNA in situ) PMID:21971947; (Segmentation:10-13 somites, RNA in situ) PMID:13679919; 1 more
- si:dkey-238i5.2: (Segmentation:26+ somites, RNA in situ); (Segmentation:14-19 somites, RNA in situ); 2 more
- pou3f3a: (Segmentation:1-4 somites, RNA in situ) PMID:9507055
- nucb2a: (Segmentation:14-19 somites, RNA in situ)
- appb: (Segmentation:1-4 somites, RNA in situ) PMID:23850871
- chst11 (carbohydrate sulfotransferase 11): (Pharyngula:Prim-25, RNA in situ) PMID:19125692; (Segmentation:1-4 somites, RNA in situ) PMID:25793894; 5 more
- sb:cb1091: (Segmentation:10-13 somites, RNA in situ); (Segmentation:1-4 somites, RNA in situ); 1 more
- krit1: (Hatching:Long-pec, RNA in situ) PMID:16873582
- col11a1a: (Segmentation:5-9 somites, RNA in situ); (Segmentation:14-19 somites, RNA in situ) PMID:20647059; 14 more
- smad6b: (Segmentation:1-4 somites, RNA in situ); (Segmentation:10-13 somites, RNA in situ); 2 more
- mxd4: (Segmentation:10-13 somites, RNA in situ); (Segmentation:14-19 somites, RNA in situ); 2 more
- serinc2: (Segmentation:1-4 somites, RNA in situ); (Segmentation:14-19 somites, RNA in situ); 2 more
- ttc7a (tetratricopeptide repeat domain 7A): (Segmentation:5-9 somites, RNA in situ)
- fermt2: (Segmentation:1-4 somites, RNA in situ); (Segmentation:14-19 somites, RNA in situ); 7 more
- sulf1: (Segmentation:5-9 somites, RNA in situ) PMID:23583585; (Pharyngula:Prim-5, RNA in situ) PMID:23583585
- si:ch211-279m15.1: (Pharyngula:Prim-5, RNA in situ)
- drd2b: (Pharyngula:Prim-5, RNA in situ) PMID:15188433; (Segmentation:14-19 somites, RNA in situ) PMID:15188433
- chst7: (Segmentation:14-19 somites, RNA in situ) PMID:25793894; (Segmentation:1-4 somites, RNA in situ) PMID:25793894
- cux1b: (Pharyngula:Prim-5, RNA in situ)
- lft1: (Segmentation:10-13 somites, RNA in situ) PMID:30446628; (Segmentation:10-13 somites, RNA in situ) PMID:18222420; 28 more
- tram2: (Segmentation:1-4 somites, RNA in situ); (Segmentation:14-19 somites, RNA in situ); 5 more
- casr (calcium sensing receptor): (Juvenile:Days 30-44, immunohistochemistry) PMID:23911792
- sh3gl1b: (Segmentation:14-19 somites, RNA in situ); (Larval:Protruding-mouth, RNA in situ) PMID:18413315; 6 more
- gmnn: (Segmentation:5-9 somites, RNA in situ); (Segmentation:1-4 somites, RNA in situ); 1 more
- dapp1: (Segmentation:14-19 somites, RNA in situ)
- cebpd: (Segmentation:10-13 somites, RNA in situ); (Segmentation:5-9 somites, RNA in situ); 1 more
- id:ibd1125: (Segmentation:14-19 somites, RNA in situ)
- sb:cb225: (Segmentation:20-25 somites, RNA in situ); (Segmentation:26+ somites, RNA in situ); 2 more
- lipia (lipase Ia): (Segmentation:14-19 somites, RNA in situ)
- fat1a: (Pharyngula:Prim-25, RNA in situ); (Gastrula:Bud, RNA in situ) PMID:15749076; 13 more
- krt18a.1: (Segmentation:14-19 somites, RNA in situ); (Segmentation:26+ somites, RNA in situ); 4 more
- cmpk1: (Segmentation:1-4 somites, RNA in situ); (Segmentation:14-19 somites, RNA in situ); 2 more
- spg11: (Pharyngula:Prim-5, RNA in situ) PMID:20390432
- itgb1b.1: (Segmentation:26+ somites, RNA in situ) PMID:25305346
- kcnk6 (potassium two pore domain channel subfamily K member 6): (Segmentation:26+ somites, RNA in situ); (Segmentation:14-19 somites, RNA in situ); 7 more
- sestd1: (Segmentation:1-4 somites, RNA in situ); (Segmentation:26+ somites, RNA in situ); 5 more
- arfip1: (Segmentation:5-9 somites, RNA in situ)
- uba5: (Segmentation:5-9 somites, RNA in situ); (Segmentation:1-4 somites, RNA in situ); 2 more
- lrig1: (Segmentation:5-9 somites, RNA in situ); (Segmentation:10-13 somites, RNA in situ); 2 more
- tspan7: (Pharyngula:Prim-15, RNA in situ); (Pharyngula:Prim-5, RNA in situ); 4 more
- stx3b: (Segmentation:14-19 somites, RNA in situ)
- plpp1a: (Segmentation:1-4 somites, RNA in situ); (Segmentation:5-9 somites, RNA in situ); 1 more
- ufsp2: (Segmentation:1-4 somites, RNA in situ); (Segmentation:14-19 somites, RNA in situ); 2 more
- sb:cb631: (Segmentation:5-9 somites, RNA in situ); (Segmentation:10-13 somites, RNA in situ); 2 more
- gpc5b: (Pharyngula:Prim-5, RNA in situ) PMID:24244720
- cyld: (Segmentation:20-25 somites, RNA in situ) PMID:33982884; (Segmentation:14-19 somites, RNA in situ) PMID:33982884; 1 more
- pmp22b: (Segmentation:5-9 somites, RNA in situ)
- foxa3: (Segmentation:10-13 somites, RNA in situ) PMID:18327772; (Segmentation:10-13 somites, RNA in situ) PMID:9683740; 2 more
- bhlhe41: (Larval:Protruding-mouth, RNA in situ) PMID:19578937; (Hatching:Long-pec, RNA in situ) PMID:19578937; 2 more
- cnmd: (Segmentation:5-9 somites, RNA in situ); (Pharyngula:Prim-15, RNA in situ); 9 more
- id:ibd5141 (id:ibd5141): (Segmentation:14-19 somites, RNA in situ)
- lrrc59: (Segmentation:10-13 somites, RNA in situ); (Segmentation:14-19 somites, RNA in situ); 2 more
- si:ch73-7i4.2: (Segmentation:5-9 somites, RNA in situ); (Segmentation:10-13 somites, RNA in situ); 1 more
- manf: (Segmentation:1-4 somites, RNA in situ); (Segmentation:10-13 somites, RNA in situ); 3 more
- gfpt1: (Segmentation:5-9 somites, RNA in situ) PMID:17542649
- neo1a: (Hatching:Long-pec, RNA in situ) PMID:22214306
- pgm1: (Segmentation:10-13 somites, RNA in situ); (Segmentation:1-4 somites, RNA in situ); 1 more
- chst14: (Segmentation:14-19 somites, RNA in situ) PMID:25793894; (Segmentation:1-4 somites, RNA in situ) PMID:25793894
- nog1: (Segmentation:14-19 somites, RNA in situ) PMID:10491267; (Segmentation:1-4 somites, RNA in situ) PMID:19236859; 2 more
- arcn1b: (Segmentation:5-9 somites, RNA in situ); (Segmentation:10-13 somites, RNA in situ); 2 more
- castor2: (Segmentation:1-4 somites, RNA in situ); (Segmentation:10-13 somites, RNA in situ); 1 more
- wif1 (wnt inhibitory factor 1): (Segmentation:14-19 somites, RNA in situ); (Pharyngula:Prim-15, RNA in situ); 7 more
- pak2a: (Segmentation:14-19 somites, RNA in situ)
- tars2: (Adult, RT-PCR) PMID:37454282
- fgf8a: (Segmentation:10-13 somites, RNA in situ); (Segmentation:10-13 somites, RNA in situ) PMID:15707958; 4 more
- arhgef28a: (Pharyngula:Prim-5, RNA in situ) PMID:27824130
- ca8: (Segmentation:1-4 somites, RNA in situ); (Pharyngula:Prim-5, RNA in situ); 8 more
- ntn2 (netrin 2): (Segmentation:1-4 somites, RNA in situ) PMID:15973704; (Pharyngula:Prim-25, RNA in situ) PMID:15973704; 1 more
- sec13: (Segmentation:10-13 somites, RNA in situ); (Segmentation:1-4 somites, RNA in situ); 5 more
- wnt11f2: (Segmentation:10-13 somites, RNA in situ) PMID:14660439; (Segmentation:10-13 somites, RNA in situ); 11 more
- enosf1: (Hatching:Long-pec, RNA in situ) PMID:21943404; (Larval:Protruding-mouth, RNA in situ) PMID:21943404; 3 more
- scinlb: (Hatching:Long-pec, RNA in situ) PMID:19681161; (Pharyngula:Prim-5, RNA in situ) PMID:19681161
- si:ch73-52f24.4: (Segmentation:14-19 somites, RNA in situ)
- ccdc136b: (Pharyngula:Prim-25, RNA in situ) PMID:27477027
- sgk1: (Segmentation:14-19 somites, RNA in situ)
- slc38a5b: (Segmentation:14-19 somites, RNA in situ)
- copb2: (Segmentation:1-4 somites, RNA in situ); (Segmentation:10-13 somites, RNA in situ); 5 more
- rchy1: (Segmentation:1-4 somites, RNA in situ); (Pharyngula:Prim-5, RNA in situ); 7 more
- vimr2 (vimentin-related 2): (Segmentation:14-19 somites, RNA in situ) PMID:28242612
- agtrap: (Segmentation:14-19 somites, RNA in situ); (Segmentation:1-4 somites, RNA in situ); 2 more
- tbxta: (Segmentation:20-25 somites, immunohistochemistry) PMID:10331981; (Segmentation:20-25 somites, immunohistochemistry) PMID:7600949; 228 more
- trim71: (Segmentation:1-4 somites, RNA in situ); (Segmentation:10-13 somites, RNA in situ); 1 more
- irx6a (iroquois homeobox 6a): (Hatching:Long-pec, RNA in situ) PMID:16024824
- ptprk: (Segmentation:10-13 somites, RNA in situ); (Segmentation:14-19 somites, RNA in situ); 2 more
- sipa1l1: (Segmentation:14-19 somites, RNA in situ); (Pharyngula:Prim-5, RNA in situ); 5 more
- sb:cb1058: (Segmentation:10-13 somites, RNA in situ); (Segmentation:14-19 somites, RNA in situ); 2 more
- sb:cb1050: (Segmentation:14-19 somites, RNA in situ)
- acss1: (Segmentation:10-13 somites, RNA in situ); (Segmentation:5-9 somites, RNA in situ); 2 more
- cyp26a1: (Pharyngula:Prim-5, RNA in situ); (Pharyngula:Prim-5, immunohistochemistry) PMID:23975936; 4 more
- hoxb1a: (Segmentation:1-4 somites, RNA in situ) PMID:9799433; (Segmentation:1-4 somites, RNA in situ); 5 more
- cd63: (Hatching:Long-pec, RNA in situ)
- tfg: (Pharyngula:Prim-5, RNA in situ) PMID:35986567
- glula: (Larval:Protruding-mouth, RNA in situ) PMID:39519113; (Larval:Day 4, RNA in situ) PMID:39519113; 2 more
- ptgs1 (prostaglandin-endoperoxide synthase 1): (Pharyngula:Prim-5, RNA in situ) PMID:15936346
- creb3l1: (Segmentation:10-13 somites, RNA in situ); (Segmentation:5-9 somites, RNA in situ)
- loxl3b: (Segmentation:10-13 somites, RNA in situ); (Segmentation:26+ somites, RNA in situ); 10 more
- snai3: (Pharyngula:Prim-25, RNA in situ) PMID:14655014; (Segmentation:20-25 somites, RNA in situ) PMID:14655014
- vtg3: (Segmentation:14-19 somites, RNA in situ)
- si:ch73-208g10.1 (si:ch73-208g10.1): (Segmentation:5-9 somites, RNA in situ); (Segmentation:14-19 somites, RNA in situ); 2 more
- sec61a1b: (Segmentation:10-13 somites, RNA in situ); (Segmentation:26+ somites, RNA in situ); 5 more
- sox9a: (Hatching:Long-pec, RNA in situ) PMID:34010604; (Larval:Day 6, RNA in situ) PMID:17948314
- oprd1a: (Hatching:Long-pec, RNA in situ) PMID:23226419
- b3gnt7: (Pharyngula:Prim-5, RNA in situ); (Segmentation:14-19 somites, RNA in situ); 2 more
- pim2: (Pharyngula:Prim-5, RNA in situ); (Segmentation:5-9 somites, RNA in situ); 5 more
- tjap1: (Segmentation:1-4 somites, RNA in situ); (Segmentation:10-13 somites, RNA in situ); 1 more
- loxl2a: (Segmentation:26+ somites, RNA in situ) PMID:17543297
- smarcd3b: (Segmentation:5-9 somites, RNA in situ) PMID:17210915; (Segmentation:5-9 somites, RNA in situ) PMID:18056260
- camk2g1: (Segmentation:10-13 somites, RNA in situ) PMID:20630945

Further genes annotated to more specific terms (12):
comp, fosl2, klf2a, mespbb, mir214a, mmp15b, pxna, sb:cb166, sbno2b, smad1, sost, yy1a

Structure: notochord
Rod-like principal supportive element of the embryo and larva, present in the midline just ventral to the neural tube, and differentiating during the segmentation period to form large vacuolated epithelial cells and a surrounding sheath of fibrous and elastic layers. Layering of the sheath may differ in structure, thickness and development among groups; in cypriniforms there are actually three very thin layers to the sheath. A functional, well developed notochord is present throughout life in certain basal fish groups but not in cypriniforms.
Identifier: ZFA:0000135
Synonyms: notocord
Parent terms: is a anatomical entity; is a portion of tissue
Child terms with annotated genes: notochord posterior region (35); notochord outer sheath cell (10); notochord inner cell (3)
